Set: hmga1
Organism: Homo sapiens
Source: Harmonizome dataset GeneRIF Biological Term Annotations
Set type: biological term
Association: gene-biological term associations from literature-supported statements describing functions of genes
Measurement: association by literature curation
high mobility group AT-hook 1. This gene encodes a non-histone protein involved in many cellular processes, including regulation of inducible gene transcription, integration of retroviruses into chromosomes, and the metastatic progression of cancer cells. The encoded protein preferentially binds to the minor groove of A+T-rich regions in double-stranded DNA. It has little secondary structure in solution but assumes distinct conformations when bound to substrates such as DNA or other proteins. The encoded protein is frequently acetylated and is found in the nucleus. At least seven transcript variants encoding two different isoforms have been found for this gene. [provided by RefSeq, Jul 2008] (NCBI Entrez Gene Database, 3159)

Genes (42):
AKT1, BRCA1, CAPRIN1, CCNB2, CDK1, CDKN2A, CRYAB, CTNNB1, E2F1, ESR1, FMNL2, HAND1, HIPK2, HMGA1, HMGA2, IGFBP1, IGFBP3, INSR, KITLG, LARP7, MIR137, MIR15A, MIR16-1, MIR195, MIR196A1,
MIR222, MIR26A1, MIR26B, MIR296, MIRLET7A1, MIRLET7B, MMP2, MYCN, NOS2, POU1F1, POU2F1, POU2F2, PRKCE, RB1, RN7SK, SFTPD, WNT1
